Organism: Homo sapiens
Source: Comparative Toxicogenomics Database

Marker or mechanism genes (23):
- ACE (angiotensin I converting enzyme): PMID 15277638
- BAX (BCL2 associated X, apoptosis regulator): PMID 12721362
- BCL2 (BCL2 apoptosis regulator): PMID 12721362
- BCL2L1 (BCL2 like 1): PMID 12721362
- CASP3 (caspase 3): PMID 17971790
- CASP8 (caspase 8): PMID 17971790
- COL4A1 (collagen type IV alpha 1 chain): PMID 16598045
- COL4A2 (collagen type IV alpha 2 chain): OMIM 614519
- FLT1 (fms related receptor tyrosine kinase 1): PMID 17888890
- HMOX1 (heme oxygenase 1): PMID 12401953
- ITGA2B (integrin subunit alpha 2b): PMID 9445356
- ITGAV (integrin subunit alpha V): PMID 9445356
- ITGB3 (integrin subunit beta 3): PMID 9445356
- KDR (kinase insert domain receptor): PMID 17888890
- MMP2 (matrix metallopeptidase 2): PMID 10698078
- MMP3 (matrix metallopeptidase 3): PMID 17971790
- MMP9 (matrix metallopeptidase 9): PMID 14630814, 15488484, 15529013, 16190367, 19095969
- PLAT (plasminogen activator, tissue type): PMID 10501537, 11113218, 11940547, 1430592, 14630814
- PLAU (plasminogen activator, urokinase): PMID 1265806, 15181847, 17702958, 8025938, 9731615
- POMC (proopiomelanocortin): PMID 6254450
- S100B (S100 calcium binding protein B): PMID 19027832
- SERPINC1 (serpin family C member 1): PMID 6636041
- VEGFA (vascular endothelial growth factor A): PMID 17888890

Therapeutic target genes (6):
- HMOX2 (heme oxygenase 2): PMID 16459095
- SPP1 (secreted phosphoprotein 1): PMID 20440599
- CNTF (ciliary neurotrophic factor): PMID 11701153
- NPPB (natriuretic peptide B): PMID 19803787
- F7 (coagulation factor VII): PMID 16671457, 21127298
- MMP9 (matrix metallopeptidase 9): PMID 14630814, 15488484, 15529013, 16190367, 19095969

Disease: Cerebral Hemorrhage
Identifier: MESH:D002543
